Gene list: tRNA methylation
Species: Homo sapiens
Database: Harmonizome dataset GO Biological Process Annotations 2025
Description: The posttranscriptional addition of methyl groups to specific residues in a tRNA molecule. (Gene Ontology, GO_0030488)
Link: http://amigo.geneontology.org/amigo/term/GO:0030488
Set type: biological process
Association: gene-biological process associations from curated gene annotations
Measurement: association by literature curation

Genes (37):
DALRD3 TRMU TRMT10C TRMT61B TRMT1L TRDMT1 THUMPD2 TRMT10B TRMO METTL2A THUMPD3 TRMT10A METTL2B TRMT112 MTO1 TRMT13 FTSJ1 HSD17B10 LCMT2 WDR4 TRMT9B THADA TARBP1 METTL1 METTL8
WDR6 TYW3 TRMT5 TRMT61A ALKBH8 NSUN2 TYW2 TRMT44 GTPBP3 BCDIN3D NSUN6 METTL6
